left middle cerebral artery
Homo sapiens, Harmonizome dataset TISSUES Text-mining Tissue Protein Expression Evidence Scores

The left and right middle cerebral arteries rise from trifurcations of the internal carotid arteries and thus are connected to the anterior cerebral arteries and the posterior communicating arteries, which connect to the posterior cerebral arteries. (BRENDA Tissue and Enzyme Source Ontology, BTO_0005207)

Set type: tissue
Association: protein-tissue associations from automated text-mining of biomedical literature
Measurement: association by text-mining

Genes (80):
- PLAT (plasminogen activator, tissue type)
- FTCD (formimidoyltransferase cyclodeaminase)
- PROS1 (protein S)
- PDLIM4 (PDZ and LIM domain 4)
- KCNK9 (potassium two pore domain channel subfamily K member 9)
- DMRTA1 (DMRT like family A1)
- IL13RA1 (interleukin 13 receptor subunit alpha 1)
- RPL19 (ribosomal protein L19)
- FGF13 (fibroblast growth factor 13)
- PSAP (prosaposin)
- ACRBP (acrosin binding protein)
- ATP1A2 (ATPase Na+/K+ transporting subunit alpha 2)
- MAG (myelin associated glycoprotein)
- ALDH18A1 (aldehyde dehydrogenase 18 family member A1)
- EIF2B5 (eukaryotic translation initiation factor 2B subunit epsilon)
- COPS2 (COP9 signalosome subunit 2)
- FGF17 (fibroblast growth factor 17)
- DDAH2 (DDAH family member 2, ADMA-independent)
- F5 (coagulation factor V)
- BCL2 (BCL2 apoptosis regulator)
- BAX (BCL2 associated X, apoptosis regulator)
- MTHFR (methylenetetrahydrofolate reductase)
- DNTT (DNA nucleotidylexotransferase)
- NF1 (neurofibromin 1)
- AQP4 (aquaporin 4)
- PRMT1 (protein arginine methyltransferase 1)
- CHMP2A (charged multivesicular body protein 2A)
- NOS1 (nitric oxide synthase 1)
- EIF2S1 (eukaryotic translation initiation factor 2 subunit alpha)
- HAND2 (heart and neural crest derivatives expressed 2)
- EHMT1 (euchromatic histone lysine methyltransferase 1)
- IGLL5 (immunoglobulin lambda like polypeptide 5)
- PCYT1A (phosphate cytidylyltransferase 1A, choline)
- TRH (thyrotropin releasing hormone)
- PROC (protein C, inactivator of coagulation factors Va and VIIIa)
- MMP9 (matrix metallopeptidase 9)
- RBFOX3 (RNA binding fox-1 homolog 3)
- SERPINC1 (serpin family C member 1)
- MAP2 (microtubule associated protein 2)
- PARP1 (poly(ADP-ribose) polymerase 1)
- E2F1 (E2F transcription factor 1)
- EXTL3 (exostosin like glycosyltransferase 3)
- NOS3 (nitric oxide synthase 3)
- FGF2 (fibroblast growth factor 2)
- SOD2 (superoxide dismutase 2)
- SLC12A3 (solute carrier family 12 member 3)
- CAST (calpastatin)
- CACNA1B (calcium voltage-gated channel subunit alpha1 B)
- SLC25A16 (solute carrier family 25 member 16)
- SERPINF2 (serpin family F member 2)
- SLC16A7 (solute carrier family 16 member 7)
- MMD (monocyte to macrophage differentiation associated)
- ACVRL1 (activin A receptor like type 1)
- LIPC (lipase C, hepatic type)
- CR2 (complement C3d receptor 2)
- VEGFB (vascular endothelial growth factor B)
- IKBKG (inhibitor of nuclear factor kappa B kinase regulatory subunit gamma)
- UGCG (UDP-glucose ceramide glucosyltransferase)
- SLC16A4 (solute carrier family 16 member 4)
- PTH1R (parathyroid hormone 1 receptor)
- EIF4G1 (eukaryotic translation initiation factor 4 gamma 1)
- CST7 (cystatin F)
- SLC16A3 (solute carrier family 16 member 3)
- HSPG2 (heparan sulfate proteoglycan 2)
- MPO (myeloperoxidase)
- F2 (coagulation factor II, thrombin)
- SYP (synaptophysin)
- EIF2AK3 (eukaryotic translation initiation factor 2 alpha kinase 3)
- BDNF (brain derived neurotrophic factor)
- CASK (calcium/calmodulin dependent serine protein kinase)
- SMUG1 (single-strand-selective monofunctional uracil-DNA glycosylase 1)
- TSPO (translocator protein)
- MRPS7 (mitochondrial ribosomal protein S7)
- IARS1 (isoleucyl-tRNA synthetase 1)
- RHCE (Rh blood group CcEe antigens)
- ALB (albumin)
- TBXA2R (thromboxane A2 receptor)
- IL1B (interleukin 1 beta)
- CASP3 (caspase 3)
- GFAP (glial fibrillary acidic protein)
